Myoglobinuria recurrent
Homo sapiens, Enrichr library Rare Diseases GeneRIF Gene Lists

Set type: genes associated with a disease
Resource: https://www.ncbi.nlm.nih.gov/gene/about-generif

Genes (9):
- ALDOA (aldolase, fructose-bisphosphate A)
- FKRP (fukutin related protein)
- LPIN1 (lipin 1)
- PGAM1 (phosphoglycerate mutase 1)
- HADHB (hydroxyacyl-CoA dehydrogenase trifunctional multienzyme complex subunit beta)
- FDX2 (ferredoxin 2)
- CPT2 (carnitine palmitoyltransferase 2)
- PYGM (glycogen phosphorylase, muscle associated)
- VHL (von Hippel-Lindau tumor suppressor)
